# protein adenylylhydrolase activity (GO:0044603)

Organism: Homo sapiens
Source: miEAA, GO Annotations indirect mature

microRNAs (62):
hsa-miR-106a-5p, hsa-miR-106b-5p, hsa-miR-1283, hsa-miR-142-3p, hsa-miR-143-5p, hsa-miR-17-5p, hsa-miR-187-5p, hsa-miR-199a-3p, hsa-miR-199b-3p, hsa-miR-20a-5p, hsa-miR-20b-5p, hsa-miR-219a-1-3p, hsa-miR-221-3p, hsa-miR-222-3p, hsa-miR-26b-5p, hsa-miR-3129-5p, hsa-miR-3152-3p, hsa-miR-3176, hsa-miR-3190-3p, hsa-miR-3190-5p, hsa-miR-335-5p, hsa-miR-34a-5p, hsa-miR-34c-5p, hsa-miR-3616-5p, hsa-miR-3646,
hsa-miR-3692-5p, hsa-miR-3913-3p, hsa-miR-3922-3p, hsa-miR-4255, hsa-miR-4426, hsa-miR-449a, hsa-miR-449b-5p, hsa-miR-4517, hsa-miR-4647, hsa-miR-4662b, hsa-miR-4668-5p, hsa-miR-4682, hsa-miR-4738-3p, hsa-miR-4795-5p, hsa-miR-508-5p, hsa-miR-5089-3p, hsa-miR-519a-3p, hsa-miR-519b-3p, hsa-miR-519c-3p, hsa-miR-519d-3p, hsa-miR-520g-3p, hsa-miR-520h, hsa-miR-526b-3p, hsa-miR-548ao-3p, hsa-miR-548au-3p,
hsa-miR-548v, hsa-miR-5580-5p, hsa-miR-562, hsa-miR-571, hsa-miR-573, hsa-miR-595, hsa-miR-603, hsa-miR-6077, hsa-miR-6735-3p, hsa-miR-7-5p, hsa-miR-888-3p, hsa-miR-93-5p
